Set: TG(20:1(11Z)/18:0/18:3(6Z,9Z,12Z))
Species: Homo sapiens
Database: Harmonizome dataset HMDB Metabolites of Enzymes
Link: http://www.hmdb.ca/metabolites/HMDB50362
Set type: metabolite
Association: protein-metabolite associations by manual literature curation
Measurement: association by literature curation

Genes (34):
- APOA1 (apolipoprotein A1)
- APOA4 (apolipoprotein A4)
- APOA5 (apolipoprotein A5)
- APOB (apolipoprotein B)
- APOC3 (apolipoprotein C3)
- APOE (apolipoprotein E)
- CD36 (CD36 molecule (CD36 blood group))
- CEL (carboxyl ester lipase)
- CES1 (carboxylesterase 1)
- CETP (cholesteryl ester transfer protein)
- CPT1A (carnitine palmitoyltransferase 1A)
- CPT1B (carnitine palmitoyltransferase 1B)
- CPT2 (carnitine palmitoyltransferase 2)
- DGAT1 (diacylglycerol O-acyltransferase 1)
- DGAT2 (diacylglycerol O-acyltransferase 2)
- LIPA (lipase A, lysosomal acid type)
- LIPC (lipase C, hepatic type)
- LIPE (lipase E, hormone sensitive type)
- LIPF (lipase F, gastric type)
- LIPG (lipase G, endothelial type)
- LPL (lipoprotein lipase)
- MGLL (monoglyceride lipase)
- MOGAT1 (monoacylglycerol O-acyltransferase 1)
- MOGAT2 (monoacylglycerol O-acyltransferase 2)
- MOGAT3 (monoacylglycerol O-acyltransferase 3)
- MTTP (microsomal triglyceride transfer protein)
- P4HB (prolyl 4-hydroxylase subunit beta)
- PLB1 (phospholipase B1)
- PNLIP (pancreatic lipase)
- PNLIPRP1 (pancreatic lipase related protein 1)
- PNLIPRP2 (pancreatic lipase related protein 2 (gene/pseudogene))
- PNPLA3 (patatin like domain 3, 1-acylglycerol-3-phosphate O-acyltransferase)
- PNPLA4 (patatin like domain 4, phospholipase and triacylglycerol lipase)
- SLC27A1 (solute carrier family 27 member 1)
